Gene list: congenital, generalized hypertrichosis
Species: Homo sapiens
Database: Harmonizome dataset HPO Gene-Disease Associations
Description: A confluent, generalized overgrowth of silvery blonde to gray lanugo hair at birth. (Human Phenotype Ontology, HP_0004540)
Link: http://compbio.charite.de/hpoweb/showterm?id=HP:0004540
Set type: phenotype
Association: gene-phenotype associations by mapping disease genes to disease phenotypes
Measurement: association by data aggregation

Genes (10):
- DSG4 (desmoglein 4)
- RPL21 (ribosomal protein L21)
- ZMPSTE24 (zinc metallopeptidase STE24)
- ABCC9 (ATP binding cassette subfamily C member 9)
- INSR (insulin receptor)
- LIPH (lipase H)
- APCDD1 (APC down-regulated 1)
- LPAR6 (lysophosphatidic acid receptor 6)
- SNRPE (small nuclear ribonucleoprotein polypeptide E)
- LMNA (lamin A/C)
